Organism: Sus scrofa
Source: Gene Ontology annotations
Aspect: biological process
Evidence codes: IBA biological aspect of ancestor; IEA electronic annotation

Genes annotated directly (6):
- FUT4 (fucosyltransferase 4): involved in, IEA
- GLA (galactosidase alpha): involved in, IBA; IEA
- MOGS (mannosyl-oligosaccharide glucosidase): involved in, IEA
- ST6GAL2 (ST6 beta-galactoside alpha-2,6-sialyltransferase 2): involved in, IEA
- ST8SIA4 (ST8 alpha-N-acetyl-neuraminide alpha-2,8-sialyltransferase 4): involved in, IBA; IEA
- ST8SIA6 (ST8 alpha-N-acetyl-neuraminide alpha-2,8-sialyltransferase 6): involved in, IBA; IEA

Genes annotated directly: involved in, IBA (7):
NAGA, ST6GALNAC3, ST6GALNAC4, ST6GALNAC5, ST6GALNAC6, ST8SIA3, ST8SIA5

Further genes annotated to more specific terms (21):
B3GALT1, ST3GAL2, LOC100625897, MAN2C1, MPDU1, NEU1, MAN2B2, MGAT2, LALBA, B3GALNT1, A0A8D1QC55, TREH, FUT1, NEU3, ST6GALNAC1, NEU2, MGAM, CTBS, LOC100625807, FUT9, NEU4

GO term: oligosaccharide metabolic process
The chemical reactions and pathways involving oligosaccharides, molecules with between two and (about) 20 monosaccharide residues connected by glycosidic linkages.
Identifier: GO:0009311
Synonyms: oligosaccharide metabolism
Parent terms: is a carbohydrate metabolic process
Child terms with annotated genes: disaccharide metabolic process (5); oligosaccharide biosynthetic process (10); oligosaccharide catabolic process (11)
